Gene-disease associations from all sources, text mining included, DisGeNET
Organism: Homo sapiens
Each line gives the genes, then the name.

BGLAP -> Exacerbation of anxiety
MMP9, MIR320A -> Exacerbation of multiple sclerosis
SOX5 -> Exaggerated median tongue furrow
HSD3B1 -> Exaggerated placental site
CRP -> Exanthema Subitum
EPHB2, F2 -> Excessive bleeding from superficial cuts
ATRX, SLC26A2 -> Excessive femoral anteversion
ATP6V0A2 -> Excessive skin wrinkling on dorsum of hands and fingers
CSTA, TGM5 -> Excessive wrinkling of palmar skin
TRPV1 -> Excruciating pain
FLG -> Exercise anaphylaxis
PIEZO1, HP -> Exercise-induced hemolysis
SLC16A1, CMA1, MCAT, MCTS1 -> Exercise-induced hyperinsulinism
AGK -> Exercise-induced lactic acidemia
HINT1 -> Exercise-induced leg cramps
CAV3, DMD, PHKA1, SLC16A1 -> Exercise-induced muscle stiffness
RYR1, CA12 -> Exertional rhabdomyolysis (disorder)
CSTA -> Exfoliative Ichthyosis, Autosomal Recessive, Ichthyosis Bullosa of Siemens-like
FLNB, USO1, NXF1, SEC14L2 -> Exhibitionism
COX4I2 -> Exocrine Pancreatic Insufficiency, Dyserythropoietic Anemia, and Calvarial Hyperostosis
CDH11 -> Exodeviation
MORC2, HACE1, TRAPPC11 -> Exophoria
FGFR2 -> Exophthalmos, bilateral
CHRNG -> Exostosis of external ear canal
IFIH1 -> Expanded metacarpals with widened medullary cavities
IFIH1 -> Expanded metatarsals with widened medullary cavities
IFIH1 -> Expanded phalanges with widened medullary cavities
CFAP97 -> Experimental Organism Benign Basalioma
MMP13 -> Experimental Organism Benign Keratoacanthoma
IGF2 -> Experimental Organism Islet Cell Adenoma Neoplasm
KRT7 -> Experimental Organism Malignant Hepatocholangiocellular Carcinoma
PRL -> Explosive personality disorder
ABCA12 -> Exposure keratoconjunctivitis
ZNF277 -> Expressive language impairment
FGF10 -> Exstrophy
IL10 -> Extended Oligoarticular Juvenile Idiopathic Arthritis
FRAS1 -> Extension of hair growth on temples to lateral eyebrow
CYP2D6, GCH1, NPY, NTS, PDE8B -> Extensor Rigidity
APOE, CXCL9, TNFRSF11B, CLEC11A, SPP1 -> External Carotid Artery Stenosis
SERPIND1, ITGA2B, ITGB3, KLKB1 -> External Carotid Artery Thrombosis
